# Gastrointestinal Stromal Tumor

Organism: Homo sapiens
Source: Enrichr library GeDiPNet 2023
Set type: genes associated with a disease
Resource: http://gedipnet.bicnirrh.res.in/

Genes (63):
IFT88 HHIP NDST1 PTCH1 DYRK2 PTCH2 CTNNA1 GLIS2 HHAT KRAS HIPK1 SDHD NF1 KIF3A CC2D2A RPL24 ELP4 GLI2 PDGFRA RAB23 IHH NFKB2 TNFRSF13C STK36 BOC
SMO CD81 IFT172 TNFRSF13B DMD NFKB1 B9D1 CD19 SALL3 CD3E RHOA SDHA IFT52 NME7 PRKCD TMEM17 HIPK2 TULP3 RB1 BRAF FOXF1 KIT CR2 CDON SUFU
ICOS DISP1 TMEM231 TGFBR2 SDHC NPC1 GLI1 TNFSF12 SDHB C2CD3 GLI3 MS4A1 ZBTB11
